Organism: Rattus norvegicus
Source: Gene Ontology annotations
Aspect: biological process
Evidence codes: IBA biological aspect of ancestor; IEA electronic annotation; ISO sequence orthology; ISS sequence or structural similarity

Genes annotated directly (4):
- Fst (follistatin): involved in, IBA; IEA; ISO
- Fstl3 (follistatin like 3): involved in, IBA; ISO
- Magi2 (membrane associated guanylate kinase, WW and PDZ domain containing 2): involved in, ISS; ISO
- Mir210 (microRNA 210): acts upstream of or within, ISO

Genes annotated directly: involved in, IEA; ISO (7):
Cer1 Inha Lemd3 Ski Smurf1 Inhba Smad6

Genes annotated directly: involved in, ISO (5):
Igsf1, Acvr1, Fkbp1a, Synj2bp, Smad7

Further genes annotated to more specific terms (2):
- Dact2 (dishevelled-binding antagonist of beta-catenin 2)
- Lefty1 (left right determination factor 1)

GO term: negative regulation of activin receptor signaling pathway
Any process that stops, prevents, or reduces the frequency, rate or extent of the activity of any activin receptor signaling pathway.
Identifier: GO:0032926
Synonyms: down regulation of activin receptor signaling pathway; down-regulation of activin receptor signaling pathway; downregulation of activin receptor signaling pathway; negative regulation of activin receptor signalling pathway
Parent terms: is a regulation of activin receptor signaling pathway; is a negative regulation of transmembrane receptor protein serine/threonine kinase signaling pathway
Regulates: negatively regulates activin receptor signaling pathway
Child terms with annotated genes: negative regulation of nodal signaling pathway (2)
